# GO0005234 extracellular glutamate gated ion channel activity

Organism: Rattus norvegicus
Source: miEAA, miRWalk GO mature

microRNAs (2):
rno-miR-132-3p rno-miR-181a-5p
